microRNA set: METAP1
Species: Homo sapiens
Database: miEAA, miRTarBase mature

microRNAs (13):
hsa-miR-129-5p, hsa-miR-143-3p, hsa-miR-181a-5p, hsa-miR-34a-5p, hsa-miR-4708-5p, hsa-miR-4770, hsa-miR-548e-5p, hsa-miR-6088, hsa-miR-6817-3p, hsa-miR-6873-3p, hsa-miR-6895-3p, hsa-miR-7110-3p, hsa-miR-8055
